# protein depolymerization

Organism: Homo sapiens
Source: Harmonizome dataset GO Biological Process Annotations 2025
Set type: biological process
Association: gene-biological process associations from curated gene annotations
Measurement: association by literature curation

The process in which protein polymers, compounds composed of a large number of component monomers, are broken down. Depolymerization occurs by the successive removal of monomers from an existing poly- or oligomeric protein. (Gene Ontology, GO_0051261)

Genes (27):
CFL2, CKAP5, DSTN, GSN, KATNB1, KIF14, KIF18A, KIF18B, KIF24, KIF2A, KIF2B, KIF2C, MICAL1, MICAL2, MICAL3, NCKAP5, NCKAP5L, STMN1, STMN2, STMN3, STMN4, TWF1, TWF2, VIL1, VPS4B,
VPS72, WDR1

Link: http://amigo.geneontology.org/amigo/term/GO:0051261
